Compound: MSX-2
Species: Homo sapiens
Database: DGIdb

Targets (4):
- ADORA1 (adenosine A1 receptor): inhibitor; GuideToPharmacology
- ADORA2A (adenosine A2a receptor): inhibitor; GuideToPharmacology
- ADORA2B (adenosine A2b receptor): inhibitor; GuideToPharmacology
- ADORA3 (adenosine A3 receptor): inhibitor; GuideToPharmacology
